# determination of ventral identity

Organism: Gallus gallus
Source: Gene Ontology annotations
Aspect: biological process
Evidence codes: IBA biological aspect of ancestor

The regionalization process that results in the determination of the identity of part of an organism or organ where those parts are of the type that occur in the ventral region. Identity is considered to be the aggregate of characteristics by which a structure is recognized.

Genes annotated directly (1):
- AIDA (axin interactor, dorsalization associated): involved in, IBA

Identifier: GO:0048264
Synonyms: determination of abaxial identity
Parent terms: is a dorsal/ventral pattern formation; part of determination of dorsal/ventral asymmetry
